chronological lifespan: decreased (glutamine)
Saccharomyces cerevisiae S288C, Saccharomyces Genome Database phenotype annotations

Parent terms: is a chronological lifespan: decreased

Genes whose perturbation gives this phenotype (1):
- RIM15 (protein kinase RIM15): null, classical genetics, nitrogen-rich conditions, decreased CLS relative to wt in nitrogen-rich medium PMID:24586198
